# malformations

Organism: Homo sapiens
Source: Harmonizome dataset GeneRIF Biological Term Annotations
Set type: biological term
Association: gene-biological term associations from literature-supported statements describing functions of genes
Measurement: association by literature curation

Genes (167):
ACE, ACTA2, ACTB, ACVRL1, ADAMTSL4, ADRB1, ALPL, AMN, ANG, ANGPTL4, APOE, ARX, ASPM, ATP1B2, B3GALNT2, B3GAT3, BMP4, C1QBP, CASK, CCM2, CCNQ, CDKN1C, CDX1, CELSR1, CGB3,
CHD7, CHUK, CRTC1, CUBN, DKK4, DLG3, DYNLL1, EDNRB, EFNB2, ENG, EPHB2, EPHB4, ERBB2, FGD1, FGF10, FGF2, FGFR1, FGFR2, FGFRL1, FLNA, FLT4, FOXC1, FOXF1, G6PC3, GDF5,
GFRA1, GLI2, GLI3, GLMN, GNAI3, GPC5, GPSM2, GSTM1, GSTP1, HEG1, HMX2, HMX3, HNF1A, HNF1B, HOXA1, HOXA11, HOXA13, HOXD10, HOXD11, HOXD13, IL1A, IL1B, IL1RN, ITGAV, ITGB1,
ITGB3, ITGB5, ITGB8, KATNB1, KRAS, KRIT1, KRT20, LAMC3, LHX3, LMBR1, LRP2, MAB21L2, MCTP2, MECP2, MEF2C, MGP, MIF, MIR191, MIR210, MTG2, MTHFR, MTOR, MUC5AC, MYH6, NES,
NF2, NKX2-5, NODAL, NOTCH1, NOTCH4, NPHP3, NPPB, NRP2, NUPR1, OCLN, OTX2, PAFAH1B1, PAX2, PAX6, PAX8, PDCD10, PIGV, PITX1, PITX2, PITX3, PLCB4, PLPPR4, POR, PRNP, PTGS2,
RASA1, RET, RHOA, RIPK3, ROBO3, SCN1A, SERPINB2, SHH, SIX6, SLC2A1, SLC35A3, SMURF1, SNAI2, SNX8, SOX2, SPRY2, SRD5A3, STRA6, SUCLG1, SV2A, TBX1, TBX2, TBX3, TBX5, TBXT,
TEK, TGFB1, TNF, TP53, TP63, TRIM11, TRPV1, TUBA1A, TUBB2B, UPK2, VANGL2, VEGFA, WDR62, WNT10B, WT1, ZIC2, ZIC3
